Organism: Homo sapiens
Source: Enrichr library Rummagene signatures
Set type: gene sets mined from supplementary tables of open-access papers
Resource: https://rummagene.com/

Labelled down (13):
ANXA1, ANXA2, ANXA2P2, CEP162, MCM2, MCM3, MCM4, MCM5, MCM6, RRM1, S100A10, TUBA1A, TUBB

Gene list: PMC6856061-41598 2019 53196 MOESM1 ESM.docx-2-Down-regulated Proteins 12
Study: PMC6856061
